# GGCAGGG

Organism: Homo sapiens
Source: miEAA, miRBase Seed family mature

microRNAs (2):
hsa-miR-1207-5p, hsa-miR-4763-3p
